Organism: Homo sapiens
Source: Enrichr library PFOCR Pathways 2023
Set type: genes read from a pathway figure of a published paper
Resource: https://pfocr.wikipathways.org/

Genes (22):
- CASP8 (caspase 8)
- MAP3K1 (mitogen-activated protein kinase kinase kinase 1)
- CASP10 (caspase 10)
- CASP3 (caspase 3)
- BID (BH3 interacting domain death agonist)
- CASP6 (caspase 6)
- XIAP (X-linked inhibitor of apoptosis)
- MAPK10 (mitogen-activated protein kinase 10)
- TRAF2 (TNF receptor associated factor 2)
- CASP2 (caspase 2)
- MAP2K4 (mitogen-activated protein kinase kinase 4)
- JUN (Jun proto-oncogene, AP-1 transcription factor subunit)
- TRAF3 (TNF receptor associated factor 3)
- CASP4 (caspase 4)
- FAS (Fas cell surface death receptor)
- FADD (Fas associated via death domain)
- TRADD (TNFRSF1A associated via death domain)
- DIABLO (diablo IAP-binding mitochondrial protein)
- CASP7 (caspase 7)
- BAX (BCL2 associated X, apoptosis regulator)
- BIRC5 (baculoviral IAP repeat containing 5)
- CASP9 (caspase 9)

Gene set: PMC4450280 F5
Study: PMC4450280
